# GUAUAAC

Organism: Mus musculus
Source: miEAA, miRBase Seed family mature

microRNAs (1):
mmu-miR-344h-3p
